glaucoma 1, open angle, O
Homo sapiens, GenCC gene-disease validity submissions

Identifier: MONDO:0013134

Genes (1):
- NTF4 (neurotrophin 4): limited (autosomal dominant, PanelApp Australia) PMID:19765683 PMID:20806036

Shown not to apply (1):
- NTF4 : disputed evidence (autosomal dominant, ClinGen) PMID:8145295 PMID:8159743
